GO term: regulation of Fc receptor mediated stimulatory signaling pathway
Species: Macaca mulatta
Database: Gene Ontology annotations
Description: Any process that modulates the rate, frequency or extent of the Fc receptor mediated stimulatory signaling pathway..
Identifier: GO:0060368
Synonyms: regulation of Fc receptor mediated stimulatory signalling pathway
Parent terms: is a regulation of signal transduction; is a regulation of immune response
Regulates: regulates Fc receptor mediated stimulatory signaling pathway
Child terms with annotated genes: positive regulation of Fc receptor mediated stimulatory signaling pathway (3); negative regulation of Fc-gamma receptor signaling pathway involved in phagocytosis (1)
Aspect: biological process
Evidence codes: IBA biological aspect of ancestor; ISS sequence or structural similarity

Genes annotated directly (2):
- CSK (C-terminal Src kinase): involved in, IBA
- PLSCR1 (phospholipid scramblase 1): involved in, ISS

Further genes annotated to more specific terms (4):
- APPL1 (adaptor protein, phosphotyrosine interacting with PH domain and leucine zipper 1)
- APPL2 (adaptor protein, phosphotyrosine interacting with PH domain and leucine zipper 2)
- CD226 (CD226 molecule)
- PTPRC (protein tyrosine phosphatase receptor type C)
